Polycystic kidney dysplasia
Homo sapiens, Human Phenotype Ontology gene annotations

The presence of multiple cysts in both kidneys.

Identifier: HP:0000113
Synonyms: Polycystic kidneys
Parent terms: is a Renal cyst

Genes with this phenotype in their diseases (56):
- IFT140 (intraflagellar transport 140): polycystic kidney disease 9 (OMIM:621164, 65/66)
- PEX12 (peroxisomal biogenesis factor 12): peroxisome biogenesis disorder 3A (Zellweger) (OMIM:614859, 1/1)
- NOTCH2 (notch receptor 2): acroosteolysis dominant type (OMIM:102500, 2/9)
- MKS1 (MKS transition zone complex subunit 1): Meckel syndrome, type 1 (OMIM:249000, 5/5)
- SEC24C (SEC24 homolog C, COPII component): 22q11.2 deletion syndrome (ORPHA:567, occasional)
- SKIC2 (SKI2 subunit of superkiller complex): Trichohepatoenteric syndrome (ORPHA:84064, very rare)
- DZIP1L (DAZ interacting zinc finger protein 1 like): polycystic kidney disease 5 (OMIM:617610, 6/7); Autosomal recessive polycystic kidney disease (ORPHA:731, very frequent)
- TBX1 (T-box transcription factor 1): 22q11.2 deletion syndrome (ORPHA:567, occasional)
- PEX5 (peroxisomal biogenesis factor 5): peroxisome biogenesis disorder 2A (Zellweger) (OMIM:214110)
- WDR35 (WD repeat domain 35): short-rib thoracic dysplasia 7 with or without polydactyly (OMIM:614091)
- UFD1 (ubiquitin recognition factor in ER associated degradation 1): 22q11.2 deletion syndrome (ORPHA:567, occasional)
- TSC1 (TSC complex subunit 1): Tuberous sclerosis complex (ORPHA:805, very rare)
- TMEM218 (transmembrane protein 218): Joubert syndrome 39 (OMIM:619562, 1/8)
- ETFDH (electron transfer flavoprotein dehydrogenase): multiple acyl-CoA dehydrogenase deficiency (OMIM:231680)
- SKIC3 (SKI3 subunit of superkiller complex): Trichohepatoenteric syndrome (ORPHA:84064, very rare)
- PKD1 (polycystin 1, transient receptor potential channel interacting): polycystic kidney disease 1 (OMIM:173900)
- GLIS3 (GLIS family zinc finger 3): neonatal diabetes mellitus with congenital hypothyroidism (OMIM:610199)
- TMEM107 (transmembrane protein 107): Meckel syndrome 13 (OMIM:617562)
- GATA3 (GATA binding protein 3): Hypoparathyroidism-sensorineural deafness-renal disease syndrome (ORPHA:2237, frequent)
- COMT (catechol-O-methyltransferase): 22q11.2 deletion syndrome (ORPHA:567, occasional)
- NEK1 (NIMA related kinase 1): short-rib thoracic dysplasia 6 with or without polydactyly (OMIM:263520)
- TXNDC15 (thioredoxin domain containing 15): meckel syndrome 14 (OMIM:619879, 6/6)
- ALG9 (ALG9 alpha-1,2-mannosyltransferase): Gillessen-Kaesbach-Nishimura syndrome (OMIM:263210, 9/10)
- NPHP3 (nephrocystin 3): Renal-Hepatic-Pancreatic Dysplasia 1 (OMIM:208540, 2/3)
- OFD1 (OFD1 centriole and centriolar satellite protein): orofaciodigital syndrome I (OMIM:311200, 3/7)
- ETFA (electron transfer flavoprotein subunit alpha): multiple acyl-CoA dehydrogenase deficiency (OMIM:231680)
- PKD2 (polycystin 2, transient receptor potential cation channel): polycystic kidney disease 2 (OMIM:613095, 7/7)
- DYNC2H1 (dynein cytoplasmic 2 heavy chain 1): asphyxiating thoracic dystrophy 3 (OMIM:613091)
- RREB1 (ras responsive element binding protein 1): 22q11.2 deletion syndrome (ORPHA:567, occasional)
- ESCO2 (establishment of sister chromatid cohesion N-acetyltransferase 2): Roberts syndrome (ORPHA:3103, occasional); Roberts-SC phocomelia syndrome (OMIM:268300)
- ZNF423 (zinc finger protein 423): nephronophthisis 14 (OMIM:614844)
- DNAJB11 (DnaJ heat shock protein family (Hsp40) member B11): polycystic kidney disease 6 with or without polycystic liver disease (OMIM:618061, 20/21)
- TSC2 (TSC complex subunit 2): Tuberous sclerosis complex (ORPHA:805, very rare)
- PEX2 (peroxisomal biogenesis factor 2): peroxisome biogenesis disorder 5A (Zellweger) (OMIM:614866, 1/4)
- IFNG (interferon gamma): Tuberous sclerosis complex (ORPHA:805, very rare)
- MKKS (MKKS centrosomal shuttling protein): McKusick-Kaufman syndrome (OMIM:236700)
- CPT2 (carnitine palmitoyltransferase 2): carnitine palmitoyl transferase II deficiency, neonatal form (OMIM:608836); Carnitine palmitoyl transferase II deficiency, neonatal form (ORPHA:228308, frequent)
- JMJD1C (jumonji domain containing 1C): 22q11.2 deletion syndrome (ORPHA:567, occasional)
- TMEM231 (transmembrane protein 231): Meckel syndrome 11 (OMIM:615397, 1/1)
- PKHD1 (PKHD1 ciliary IPT domain containing fibrocystin/polyductin): polycystic kidney disease 4 (OMIM:263200); Caroli disease (ORPHA:53035, occasional); Autosomal recessive polycystic kidney disease (ORPHA:731, very frequent)
- NAA10 (N-alpha-acetyltransferase 10, NatA catalytic subunit): Ogden syndrome (OMIM:300855, 1/8)
- ARVCF (ARVCF delta catenin family member): 22q11.2 deletion syndrome (ORPHA:567, occasional)
- SHANK3 (SH3 and multiple ankyrin repeat domains 3): Phelan-McDermid syndrome (OMIM:606232, occasional)
- HIRA (histone cell cycle regulator): 22q11.2 deletion syndrome (ORPHA:567, occasional)
- SIX1 (SIX homeobox 1): branchiootorenal syndrome 1 (OMIM:113650)
- GP1BB (glycoprotein Ib platelet subunit beta): 22q11.2 deletion syndrome (ORPHA:567, occasional)
- ANKS6 (ankyrin repeat and sterile alpha motif domain containing 6): nephronophthisis 16 (OMIM:615382, 7/7)
- SRCAP (Snf2 related CREBBP activator protein): Floating-Harbor syndrome (ORPHA:2044, very rare)
- EYA1 (EYA transcriptional coactivator and phosphatase 1): branchiootorenal syndrome 1 (OMIM:113650)
- RNU4ATAC (RNA, U4atac small nuclear): microcephalic osteodysplastic primordial dwarfism type I (OMIM:210710, 1/10)
- CDC73 (cell division cycle 73): hyperparathyroidism 2 with jaw tumors (OMIM:145001)
- ETFB (electron transfer flavoprotein subunit beta): multiple acyl-CoA dehydrogenase deficiency (OMIM:231680)
- TCTN2 (tectonic family member 2): Meckel syndrome 8 (OMIM:613885, 2/5)
- TRIP11 (thyroid hormone receptor interactor 11): Odontochondrodysplasia 1 (OMIM:184260)
- GANAB (glucosidase II alpha subunit): polycystic kidney disease 3 with or without polycystic liver disease (OMIM:600666, 18/18)
- IFT43 (intraflagellar transport 43): short-rib thoracic dysplasia 18 with polydactyly (OMIM:617866, 1/2)

Genes in whose patients this phenotype was looked for and not seen (2):
- ALG9 : ALG9-congenital disorder of glycosylation (OMIM:608776, 0/4)
- KIAA0586 (KIAA0586): short-rib thoracic dysplasia 14 with polydactyly (OMIM:616546, 0/6)
